# regulation of phosphatidylethanolamine metabolic process

Organism: Mus musculus
Source: Gene Ontology annotations
Aspect: biological process
Evidence codes: IMP mutant phenotype

Any process that modulates the frequency, rate or extent of phosphatidylethanolamine metabolic process.

Genes annotated directly (1):
- Mfsd2a (MFSD2 lysolipid transporter A, lysophospholipid): acts upstream of, IMP (happens during neonate stage; part of brain development; occurs in endothelial blood brain barrier) PMID:30074985

Identifier: GO:0150175
Parent terms: is a regulation of phospholipid metabolic process
Regulates: regulates phosphatidylethanolamine metabolic process
